# ML095 Analog

Organism: Homo sapiens
Source: Probes & Drugs

Targets (5):
- ALPL (alkaline phosphatase, biomineralization associated): biochemical pActivity 4.7
- TDP1 (tyrosyl-DNA phosphodiesterase 1): biochemical pActivity 4.3
- PLAA (phospholipase A2 activating protein): biochemical pActivity 5.55
- ALPG (alkaline phosphatase, germ cell): biochemical pActivity 5.32
- ALPP (alkaline phosphatase, placental): biochemical pActivity 5.6
